Organism: Homo sapiens
Source: Enrichr library ARCHS4 Cell-lines
Set type: genes most highly and specifically expressed in a cell line or tissue across uniformly processed public RNA-seq samples
Resource: http://amp.pharm.mssm.edu/archs4

Genes (2395):
CACNA2D4, AMPD2, SGO1P1, BCRP7, RNF39, ABHD16A, BTBD19, ZNF157, TRGV5, MAT1A, HERC2, B3GNT7, HLA-DMA, GLRA3, RPSAP21, AFAP1L1, POF1B, MTND6P5, LENG8, TRPC3, TFEC, RPL7P3, HPS1, MYO9B, CALB2,
ANKRD63, FCGR2C, SCN10A, RLN1, ENG, CRACR2A, TMPRSS3, SH2B3, TRBV6-5, CR1, SIGLEC17P, FAM90A1, DLG4, MAP2K4P1, LYL1, DYNLL1P1, FAIM2, C1GALT1P2, SHISA7, SAXO4, CILP, DPYS, HLA-DPB1, CABP7, ZFAND2B,
GMFG, PPP1R14A, EIF1P4, PNMT, CARMIL2, ZNF609, P2RY1, RHOXF1P3, ITPRIPL1, PFN1P9, ACSL5, OR11H12, ASIP, FAM231D, ARMC12, CPXM1, GP5, CES3, BTNL10P, MFSD2B, RAC2, SOD1P3, TRAV8-6, SEMA4A, SLC40A1,
MCM3AP, DZIP1, ZNF334, ARHGAP4, STX11, CD4, HYOU1, LYG1, KLRC2, OLFM3, SMARCE1P6, ZNF727, HEPHL1, SLC17A9, RPSAP50, RLN2, CHN2, CHST11, TMEM108, MPL, TIAM1, RPL18AP2, XKR6, MYB, CTSS,
SNX18P1Y, FTH1P19, RGS9, FEZ1, RAB7A, SPDYE4, LGALS9, KCNK5, FCGR1BP, HOXB4, CCDC169-SOHLH2, TXLNGY, TRIB2, RTP4, CCDC171, MTND3P10, NBEAP1, GGT7, TRDN, GPR174, TMBIM7P, CPNE4, MNDA, HSD17B3, RBM11,
CYRIA, PRDM6, CRYZL1, GLULP4, VSIG8, CD53, LGALS12, SFPQP1, JPH4, STUM, DUSP23, LYVE1, RGS18, SFRP5, STAP1, BEX5, IL18R1, SIGLEC5, OOSP1, SUPT6H, HLA-T, GFRA2, LY6G6D, DENND2D, CD34,
COL25A1, PTPRD, GPX1P1, TREML2, IKBKGP1, RPSAP72, DNM1P32, PRSS42P, CSNK1G2P1, PPP1R9B, SIGLEC12, CD79B, CRISP3, BTN3A3, TRIM15, SRPRA, TDRD3, CLEC9A, ME3, FGF11, GSTM2, GPR142, WHAMMP2, TAP1, C1DP1,
EAF2, SYTL3, RGS14, TPSAB1, GPX7, NT5DC4, MYH7, MYL4, CNRIP1, KCNG2, OGFOD1P1, RPS25, SDHDP6, ZBTB7C, PRKACB, COL2A1, PROX2, OR2L9P, HCG4P11, SMIM9, RIC1, SMIM5, CLEC11A, TRGV2, PTH2R,
MCF2, GRK6P1, FMN1, RAB4B-EGLN2, TFR2, LBH, TRIM71, DAOA, MIDEAS, SLFN14, NPL, PARP15, ARHGAP9, ITK, KEAP1, KLF1, EXOC7P1, ENTHD1, OR2L6P, OLIG2, CDH12P4, OR2T32P, ADGRE4P, OR6F1, OSBPL6,
LHFPL6, HNRNPLP2, SON, PRDM2, SLC9A2, ETV6, DNAJC5G, CPNE1, CTAGE3P, NCR3, DCAF4L1, CYP2S1, ARHGEF12, GJA4, PAOX, CROCC, STING1, INSRR, TPTE2P1, THA1P, PGBD4P1, RPS3AP30, NBPF6, MYO3A, ABHD17AP5,
UNGP3, CST9L, MTND2P13, CLEC2A, IL9R, SPTA1, ACR, FEV, IRAK3, TMPRSS11F, LRRC3B, IL1B, BANK1, CLEC6A, POPDC2, ABCB9, MYRFL, GUCY2F, NBPF4, PPAN-P2RY11, SPATA31C2, F2R, SH3BP2, ITGA4, IL10RA,
COTL1, FHL3, CAPN11, FPR3, HORMAD2, CDKL4, EEF1A1P36, CST7, C3AR1, DBX2, KIF28P, PITPNM2, SLC2A3P2, DOK2, ESRRAP2, COL6A6, SH3BGRL3, LRRC8B, MTURN, CROCCP2, TIMP3, NCKAP1L, MSTO2P, HNRNPA3P12, NXPH1,
SIGLEC27P, PIK3R5, FTOP1, SH2D3C, MICAL1, SMARCE1P5, SLC46A3, EPHA7, VPS26C, CD80, CTSG, ABCC4, MAP4K1, ZNF10, TP53TG3F, CFAP161, SUCNR1, SLC22A15, GPR173, CCDC33, JAK2, PSAT1P2, TMED10P2, RASGRP2, MTND4P26,
RPS26P6, KDR, SUMO2P19, SIPA1, PLEKHO2, IL7, HNRNPA1P9, FCRL1, IGHV3-74, CCL23, TMEM183AP1, TIPE2, OBSCN, HMGN1P28, MAX, ANPEP, GCSAML, SMIM17, MACO1, RPL9P25, STATH, MTCO1P11, STAT5A, BAZ2A, TMEM217,
ROBO3, IFI16, CYCSP51, SCGB2B3P, MROH7-TTC4, RNASE11, GOLGA6L3P, CD300LF, VWDE, AMHR2, ESPNL, CNR2, CLK3P2, ACTL6B, CCDC141, IGHEP2, TPT1P2, CYP4F25P, DYNC1I1, ALDH1A1, SIAH3, CCRL2, KSR1, ACAD8, CA2,
CCNYL2, HERC2P4, PIM2, RPS6KA1, RSL24D1P1, L2HGDH, PSMB9, ARHGAP22, IGLV4-60, SAP25, TUBA4A, ADAM20P1, ZNF660, AKAP8P1, ZBTB37, JSRP1, AIM2, ELOBP1, NCR2, SLAMF1, MYO18B, BTG2, NEUROD4, STAT5B, MR1,
SLC25A24P2, KCNAB2, DISC1, VSIG4, SPI1, DHX15, FUT4, UPF3AP3, PLCH1, HSD17B7P1, PPP3R1, CFH, HLA-DRB9, FREM3, ZNF469, SEMA7A, SATB2, PSIP1, CBFA2T3, TEX29, SLC7A4, PREX1, ULK4P2, FGF6, NFATC4,
ADAM10, RAB39B, LRTM2, CSF2RB, NLK, ABO, CMTM5, GMIP, PADI4, RPLP0P11, PHOSPHO1, IKZF3, ADAM21P1, ARHGAP42, TXK, RHOH, TEX2, PSKH2, NTRK1, ARHGAP15, RAB38, RTL5, SLFN13, TMC8, CRACR2B,
HAUS6, VENTXP5, GIMAP1, VWA5A, PSMB8, KLRF2, CAMK1D, P2RY12, ZNF723, TGM5, FGD5, PPP1R2P1, AIFM3, OSTN, TLR4, ESAM, RINL, PFN1P11, ATP2A3, LRRC71, EPHX2, KLF4P1, PXDNL, MGAT3, DFFA,
CICP2, SHANK1, MAGEA8, POU4F3, SLFN11, ZGLP1, CD37, FCRL6, RUFY4, VPS37B, GOLGA8K, RAB8B, ITIH4, TMEM74, SIGLEC22P, GYPB, NOD2, OR1F1, BRSK1, KRT79, VDAC2P2, ASS1P1, PTGER3, MAP10, CCR2,
OR2L5, TRBV26, ANOS2P, GBP7, SLC27A6, NR5A1, PSD2, CA1, CD1D, TET3, SLC26A7, HSFY2, FCER1A, FRRS1, SMPDL3B, LYARP1, SMCO3, TRPC6P1, C2CD2L, PTGES3L-AARSD1, ZFP92, GAB3, NLRP3, OR1L4, ERMAP,
MYCN, SLC6A19, SCGN, ETS2, HHEX, ENDOD1, ITM2A, SIGLEC14, CERKL, NOL4L, RPL7L1P5, MTND5P14, TAGLN2, GAPDHP74, DIAPH1, GAGE12C, QTRT1P1, DNMT3B, GPR84, ASB12, SHANK3, ASAH1, CENPUP2, RERGL, AHDC1,
CNTN5, GOLGA8S, MYRIP, CTSW, CLCN6, LDHAP4, FAM8A6P, RNASE9, POU5F1P3, KCNH4, TRBV7-3, PLGRKT, PARP1P1, ADCY6, RASGRP4, OSM, KCNIP2, S100A11P2, WEE2, TREML4, CD40LG, RPL7P28, BST1, SLC4A8, TLN1,
RUNX1T1, OSCAR, CD33, MCTP2, HERC2P10, SELL, CATSPER1, ZFHX2, SLC39A3, CYB5R4, PSMA3P1, NOS1AP, FHAD1, NAT8B, CAPZB, THY1, QPCT, RGPD3, TMPRSS15, HOXA1, CD244, EEF1A1P2, INTS6L, GABBR1, PZP2P,
SCRT2, GOLGA6L11P, CPNE5, PIP4K2A, LIPC, ABHD17AP4, ACTR2, UCN, RCC2P3, TMEM163, GXYLT1P2, CAVIN2, BCL6B, OR2L1P, PIN1P1, MX2, MLC1, MTND4LP24, KCNMB1, SIGLEC10, MOB3C, TMCC2, COL6A5, GVINP2, IL16,
GUSBP5, OR11H13P, SSBP3, CLIC6, CCR4, AKR1C6P, UBXN10, GPR162, MYLK3, OR4G1P, CARD16, ZNF773, KRTAP10-2, WASF1, CLEC12A, EIF4HP2, ANOS1, VENTXP7, ABTB1, CDKN2C, AK4P4, PIK3CG, FCER1G, G6PC2, MYOM1,
SCARF2, SPAG6, GPA33, SGCZ, RSU1, WIF1, OR6K4P, CDH26, CYP2E1, UBE2V1P2, NCOA1, APOC2, MTATP6P11, IFFO1, MDFI, TAS2R10, CLIC2, MOV10L1, GYPC, C3orf86P, NHERF4, PNMA5, PRR5, CRP, CHFR,
RGS13, CCDC188, PLGLB1, HPGD, TLK1P1, ANKRD55, TDRD10, RGS6, NHLH1, F8, KLRG1, TBC1D3E, GYPE, ATP8A2, HERC1, MAP6, FBXW11P1, SRSF11, ACAP1, FOXN3P1, GBP1, GLYATL1P1, SIK3, HRNR, RANP8,
DGKD, PDE6H, GOLGA8A, ZDHHC21, ST6GALNAC5, MTND4P14, RAP1B, INHCAP, DGKZP1, SLC35E1P1, FADS2, ATP8B4, SLCO3A1, EEF1DP4, ZPR1P1, CR1L, MAFIP, LTK, MAPRE1, YARS1, GAPDHP36, GPATCH2L, CD52, ST8SIA6, GAPDHP16,
CYP4F22, CLSTN3, TTLL8, ZMIZ1, TSGA10IP, CD79A, TSPAN9, TPSD1, MMP21, HOXD12, STK40, FES, SLC30A8, RNF144A, GBA1LP, RASAL3, ADCY10, KCNQ5, LTC4S, SAMD14, ZNF541, NKX3-2, MAN2A2, PTPN5, PIP5K1B,
CCL25, DDX60, PRSS51, DEFB124, ACSBG2, HLA-DRB2, XK, INPP5D, ABCB10P4, IQSEC3, ZDHHC14, DNAJA4, RTN1, AIF1, CD36, MKNK1, STIMATE-MUSTN1, GALNT14, PDSS1P1, GABRG1, PRSS36, ACTRT3, GOLGA8DP, CARD8, LY6E,
LY6G5C, CDHR1, TYRP1, CYCSP34, TBC1D3P5, GAGE12D, KIF19, ZNF683, LOXHD1, SLAMF8, INTS11, RPL9P33, BCRP3, HSPA8P14, CD274, CD164, GOLGA8IP, CLEC1B, PCP2, OR2B7P, RAB33A, SLC16A7, CCNL2, MAST4, JAK3,
CDKN2D, MUC15, ABCA7, KCNIP1, HAS1, SOSTDC1, FSCN1P1, TESPA1, ACCS, OR14K1, FSD1, MCFD2P1, UBR4, SNRPCP14, PTGER1, DIRC3, INPP5B, PRKD2, ERG, MFNG, GRAP, ALOX5, HERC2P5, SMARCA2, CDK11A,
SLC8A3, NDUFA3P1, NBPF7P, IL18RAP, ARHGAP25, GPR158, SEMG1, SNRPCP9, ZNF729, MYZAP, CMAHP, OR13C3, ANK1, TBC1D3F, INSL5, RPL7P16, TRHR, OXCT2, HEPACAM2, RBPMS2, FTMT, XPNPEP2, GOLGA8R, GBP5, UTS2R,
TBX20, RPL7P38, HCK, SLC28A3, NRGN, NAALAD2, PTP4A3, LRRC43, KRT73, OVCH1, ENPP7P10, HLA-DRB4, NBPF26, SIGLEC8, DOK3, GJB4, PPP1R18, BTG1P1, SZT2, OR3D1P, TIE1, IMPG2, APOBEC3D, HLA-K, SLC9A3,
IL17B, TRBV26OR9-2, MEIS1, TLR9, CD48, TSPAN32, XIRP2, TREML1, MTND5P28, SPEG, HDC, NECAP1P2, SLC12A6, CCDC175, TFCP2L1, KCTD8, GLRB, STXBP2, DNM2, ESYT3, DPY19L2P1, LIMD2, ANKRD35, PABPC1, KMT2A,
KLRC4, KCNH7, MMRN1, MED12L, FAH, S100A4, HERC2P2, SLC22A12, CLDN10, KRT72, SNRNP70, KCNJ8, NDUFAF4P3, GRIN2D, GLYCTK, CLECL1, PHC1, UNC13D, GBGT1, SPIN4, OPCML, TAL1, U2AF1, KLRC3, NCF4,
SH3GLB1, USP4, HINFP, SLC25A24P1, FRMPD2B, MS4A2, GXYLT1P3, LCA5, TMBIM1, MYLK4, GIPC3, ICAM2, GIMAP5, NMUR2, SNRPN, SV2A, RPS10P18, GHDC, ANGPTL6, STXBP6, CORO1C, RFX3, CNTNAP4, SEMA6C, OR52N4,
NT5M, ASPRV1, OR5BK1P, TAFA2, RHBDL3, MYBPC3, GPR65, HYDIN2, RASGRP3, FGD3, RIT2, FOXB1, MMP14, STAC, NHLH2, TUBB1, GVINP1, EFL1P1, ZNF175, EIF1AY, VPS11, CORO7-PAM16, TRGV1, PCYT1B, ANKRD26P1,
NLRP2, IL12RB1, IL2RB, STAC3, GAPDHP22, PGA4, DPEP2, HLA-DRA, PRR23A, SPATC1L, NMNAT3, CCT8, TCHHL1, EPSTI1, EXOC3L2, PCSK7, MCEMP1, TCF15, BTBD17, VN1R1, GDF2, HMGB1P1, ACE, MYO1F, PDE6G,
ARID3B, RAD21L1, GMPR, AEBP1, MYOZ3, OR2H1, HSPA7, SLC35E2A, VN2R17P, DENND3, TXLNA, FBXL13, LRTM1, PTPRC, ABHD2, REM1, SELENBP1, CDC42P4, GSTM1, HBB, KCNN1, SLC35E2B, MS4A4A, C3CER1, FLI1,
ANKRD33B, ANP32AP1, RHCE, TRPC2, GPR25, CRYGD, STRA6, FOXL2NB, UBE2Q2P12, KIFAP3, TTLL7, METTL24, SEMA4D, WNT6, RSPO4, DDX60L, NOP56P1, MTCYBP23, SMARCAL1, MARK2P6, PLGLB2, SP9, TBC1D3K, RD3, BTBD6P1,
MAPKAPK3, GAGE12E, NAP1L5, TRIM58, TYROBP, OR52H1, GAS2L1, CISH, BCL2L10, TTYH2, HLA-C, DUXAP1, MARK3P3, PWWP3B, RETN, ZNF333, STK10, PTGDR2, IGLV6-57, ZNF521, ERLN, HEMGN, OXER1, KCND1, ANKFN1,
IRF5P1, ZG16B, TATDN2P1, SMAD6, GNB1, RSPH1, SCART1, CYBB, TCIRG1, GNA15, GPR132, TNFRSF25, WFDC1, MFSD6, APOBEC3G, EI24P4, TAGLN2P1, MAGEE2, LANCL3, ELF1, ABCD1P5, CLEC4D, DUX4L32, FAM47C, RHAG,
NUTM2A, FAM91A3P, RPS12P21, DNAJC6, HEY2, ADAM21, BUD13P1, CYP2T1P, GPR15, PRSS21, HBG1, PLAC8L1, HOXD1, TBKBP1, TP53TG3B, ARRB1, CELF2, DFFB, KIT, GLP1R, LOXL3, RPS4Y1, NBPF14, KRT222, SMIM24,
PDZD8, TPSB2, SLC10A4, CFTR, CXCL3, IL2, KRT16P2, TRIM46, PRF1, NOS2P1, SYNE3, ECM1P1, CYTL1, UQCRHP3, HYAL3, RGS21, CETP, NHLRC4, RSAD2, CD160, TACC1, HMGB3P7, ITGBL1, IFNAR2, PRPF38AP2,
RPL13P12, RCBTB2, STXBP5, FAM238B, PLEK, RILP, GULOP, BRD10, INKA1, HLA-A, SLA2, ZCCHC18, OR4F17, FMNL1, HSPA6, BCL2A1, APOBEC3F, KCNE3, LAPTM4BP2, MRPL42P6, TNK2, SNX20, CFAP45, PIK3R6, CLEC12B,
PDE4A, CD200R1L, CACNA1C, CAPN14, UBE2L6, TRPC6, CCND3, CX3CR1, RUNX1, FAR2, ART4, ARMCX1, FUT1, PRKY, FAM209A, DYRK1A, OR10D4P, KBTBD12, PDE1B, SLC6A13, GP1BA, NIPSNAP3B, ITSN2, GMCL1P2, LIMS1,
CABP5, ASIC4, APBB1IP, TMED8, ZNF846, TRBV9, MS4A6E, ACSS1, H1-7, ZNF296, RASA3, GUCY1B1, OR56B1, GIMAP6, COL23A1, ZBTB44, NPM2, IQSEC3P1, ATF7IP2, ASH2L, VSIR, PDGFD, OTOG, CCND2, LMTK1,
TUSC1, CKM, GDF3, EIF2S2P3, MAGEA1, LIMS3, AGO1, PCBP2P1, HBD, TEX15, M1AP, SELPLG, CDK11B, SLFN12, MYO3B, CHST2, FOXL2, PDCD6IPP2, CCDC88B, S100B, EVA1B, GJB5, APOL3, FHOD1, JAK1,
FERMT3, SDR42E1P5, CPVL, CRABP1, CPQ, CD2, PARP10, TESC, DPY19L2P5, TPT1P8, TRIM54, ENPP4, EPS15, RIN3, CRYM, ARHGAP6, S1PR4, YOD1, ICAM5, IGSF11, KLRC4-KLRK1, APOBR, PEPD, ADCY10P1, DLK1,
UBQLNL, KCNC2, C1QTNF4, HBA1, GOLGA8Q, BPIFB4, RSPO2, RTL1, TRIM40, H2AB3, SIGLEC29P, GRIP1, PINLYP, AKAP4, RPL29P3, FCAMR, ALOX12, RPS16P9, BNIP3P9, HLA-F, OLFM5P, KCNK6, LRRC7, FGF14, PTK2B,
SPINT2, TRPV5, STON2, TRIM10, CD300LB, MACROH2A1, CTAGE16P, PLCB2, RHOG, EGR4, KLHDC8A, PROK2, CSPG4P5, SMTNL1, SLC25A15P3, CSK, GPSM3, GOLGA8J, SMARCC2, CFAP210, PYROXD2, ZNF804A, SYNJ1, MTMR8, ABHD17AP1,
IRAG2, CITED2, RPL18AP7, ETS1, BMP2K, BMP6, RILPL2, ULK3, MSN, PRR29, MTCO3P23, CCDC106, GRM4, QTMAN, UBL4B, CAP1, SFTPD, LRRIQ4, SH2D2A, TXLNB, NDUFA5P10, DSCR4, RPSAP25, RPL26P3, PSTPIP2,
EPOR, MOB1B, HAPLN2, DFFBP1, MRGPRX2, CCDC69, EFCAB9, KLRB1, CLIC1P1, FBLN2, LCN2, SNTG1, RBM39, CDRT15, ANO2, GLS, OR5AK4P, NPY1R, GP9, RGS8, HPGDS, ITPR1, DOCK2, HBG2, KRT18P56,
SLC9A1, KDM4C, GSTM3P2, JAKMIP2, SLC30A10, CTTNBP2, LAPTM4B, ZNF256, DDX3Y, ATP8A1, HPSE2, DENND4A, OR2AK2, TRGV5P, RRN3P2, NRAP, TSPAN14, FPR2, ICAM4, KHDRBS2, TYK2, POU4F1, LCP1, HCG4P7, MYCT1,
EI24, TRARG1, FGF17, HLA-E, ACP3, TLCD5, SLC15A2, SATB1, EFCC1, IL27RA, DSTYK, PLXNA4, TRAF3IP3, LRIT2, DOCK11, FLT4, CYP11A1, ABHD17AP3, PLAG1, RPL18P11, ENSAP2, GOLGA8O, SLC16A9, SULT1A4, RARRES2P2,
HLA-DRB1, TOX4P1, RENBP, USP24, RAB27B, ABCG4, MLLT3, GASK1A, PROK1, RAB44, RHEBL1, FSTL5, CD84, ARHGAP30, FCGR2B, ADAMTS14, TNS1, BTNL2, VAV1, TUBBP9, ALDH8A1, OR2L13, PRAC2, KLF17, SLAMF6,
FMNL3, SLCO1C1, CRYBA4, LCP2, FASLG, ABCB1, ADAMTSL2, CRYBB1, KRT8P50, ITLN1, RAB6B, BEND4, VILL, MRPS18AP1, NBPF5P, MAP4K2, TNF, MTHFR, MYLK, RCC2, NOSTRIN, LDLRAD4, SUFU, MAP1A, GP6,
NBEAL2, XYLT2, RNASE1, MTCO1P4, RPS4XP16, CD226, PEAR1, CYP4F29P, LY75, TRIM63, SUMO2P1, SKAP1, SIGLEC16, KCNJ1, ACSF2, SYK, OR2T8, GUSBP4, SAMSN1, MAP3K5, TRBV8-2, MEX3B, KRI1, RPL15P20, RIPPLY2,
CD7, SYNGAP1, SLC13A1, REG4, POM121L2, PECAM1, RFPL3S, ENPP7P8, HCST, PTGIR, FAM47DP, CYTIP, AOAH, ST3GAL4, CXCR2P1, RPL31P63, RPS9, TAFA3, PYHIN1, PTAFR, DCHS1, RBPMS2P1, PRKN, SPRY3, ST6GALNAC1,
ITGB3, GATM, PYY2, LILRB2, ZNF98, NPHS2, KAZN, PTPN22, HSFY3P, AGER, VPS13C, ACSM3, P2RX6, YBX1P2, RARRES2P1, OR52N2, MTSS1, IL9RP2, IL21R, POU3F4, TPST2, CD300C, F2RL2, WDR7, ALOX5AP,
PRAMENP, SHOX2, IGFBP5, LRRN2, HBBP1, TGFB1I1, RYR2, PAXBP1, RPS2P24, ARSLP1, SLC43A3, RPL17P22, ACP6, CA13, E2F3P1, NRXN2, HLA-DRB3, TNFRSF4, TRPM2, DLX1, PPP1R14BP3, PLAAT1, LRRC37A, NTS, GRIK5,
NBPF22P, CHAD, ZEB2, RHOXF1, KMT2D, CIB3, CEACAM21, MC4R, FAM30B, CADM3, IGHV1OR15-6, ZNF385A, MYO1G, PGA5, ASNSP3, PYGO1, PUM3, RYR1, RAVER1, NCF1C, TRGV6, ZNF577, ROBO2, PPBP, SPACA1,
UBA7, GATA1, CCNJL, HSPA8P13, ADAD1, SLC30A3, SCN5A, ZNF667, TTLL10, FAM151A, PROKR1, CYP2D6, C1DP5, HERC2P9, ITM2BP1, GPR85, CORT, IKZF1, UBASH3A, SRGN, S100Z, AKR1C7P, CCNHP1, VN1R5, TCF3P1,
VTI1BP2, EPHB1, CPOX, INKA2, STRA8, ST3GAL2, RHD, TUBAL3, PRMT2, ELAVL4, TMSB4Y, KANSL3, GSDMD, LINGO2, ITGA9, ZDHHC8BP, DDO, CELA2B, PIK3CB, PER3, PLEKHG4, WIPF1, ACRBP, KIF21B, GYPA,
NEUROG1, RELL2, RAB3C, AQP2, OTOF, URB1, ZIK1, ACCSL, COPZ2, HENMT1, FCGR1A, PPM1M, VDR, BCL2L1, HLA-DPA1, DEF6, CDIP1, COL11A2, RBMS1P1, CD82, TP53TG3D, GOLGA8M, TRH, MAGEA7P, IL33R,
TAGAP, LAPTM5, NFE2, SYT11, SLC22A14, RPSAP59, HPSE, STARD8, NLRC5, GAPDHP52, GXYLT1P4, CRPPA, BEGAIN, CDK4P1, P2RY11, HCG4P3, PRSS30P, THAP12P7, TRGV3, SERPING1, IL2RG, TBXA2R, LDB1, BEX1, DNM3,
ROBO4, ADGRE2, FTH1P15, B3GALNT1, TUBB4AP1, BCL11A, ZNF385D, GUCY1A1, KCNA2, KBTBD8, LAT2, GNG8, CA3, MBL1P, DGKG, SYT5, EFHC2, PARVG, GPR141, CDH5, PPP1R16B, KDM5D, PDE11A, F2RL3, SVOPL,
FAM131B, NYNRIN, TEK, NXF3, CD27, CYLD, WASH6P, SAMD9L, SNAP91, EEF1A1P26, BARHL2, RPS18P13, SLC23A3, TRGV4, ARSDP1, GATA2, PRSS45P, PAG1, ADPRH, ARHGEF2, ABCG1, FAM170B, MTND4P9, SPN, NLRP7,
PBX1, IRF5, GART, MTCO3P43, PRSS50, P2RX1, GAPT, ZNF840P, ADGRG3, FAM124B, SNAP23, NLRC3, RANBP6, ZNF792, RASSF2, TRBV28, DCT, DNAI2, PDZK1IP1, PRSS57, CMAS, LY75-CD302, SLC22A24, PARD3B, ANKDD1A,
HSD17B1P1, SLC2A3P1, PKN1, PARVB, MARK2P17, GSTT2, CCR3, STRCP1, GCGR, FAM181B, SLC25A37, LIPE, ZFAND3, BNIP3P41, CTNNBL1, SLC37A1, ATP13A4, ABCB10P3, PRICKLE1, FUCA1P1, THEMIS2, ITLN2, PRDX1P1, RBM20, DUSP5P1,
TNIK, HSPD1P16, KCNH2, OR1L8, TMEM150B, SH3BP1, SLC25A36P1, CNST, ULK4P3, PRKACG, NTRK3, DNMT1, TTC7B, GJA5, DHX58, ZNF582, MEF2C, LIN28B, PCP4L1, GSTA3, PELI2, LRRC56, RCC2P7, TRIM17, POMC,
ZMYND10, ADAM1A, POM121L6P, GGTA1P, PGLYRP1, TSPAN33, THAP12P3, MYC, ACKR5, CMPK2, RPL7P8, CATSPERD, RBMXP4, BIN2, RPL23AP49, DPF3, ZNF705A, CTSLP1, CHRFAM7A, SH3GL3, ATP1A3, FAM81B, IKBKB, TEC, RPL18P13,
BATF, RPL5P26, ADORA3, OR2X1P, KIRREL2, WAS, CRIPTOP5, TBC1D10C, ICOS, SDSL, ITGA2B, LTF, GNLY, PDCL3P4, KRT1, SLC22A17, RBMXP2, CCDC13, LY6G6E, NRROS, STAT4, VAV3, LEFTY1, BEX4, LST1,
RXFP1, GFI1B, TRIM67, RBBP8P1, SLCO2B1, MACF1, MFAP1P1, WT1, GRM1, PRKXP1, KCNE5, CICP9, FREM1, TLR1, ITGB2, NOC2LP2, PLEKHM1P1, SNPH, FYB1, FAM30C, ATP12A, ZFY, MAFG, LY6G6C, KRT17P8,
CD69, OR2L2, DMTN, LY6G6F, RPS4Y2, BIN2P1, GRAP2, VSIG2, TMIGD2, SCARF1, CCNDBP1, ABCB11, MAML3, YAP1P1, PGLYRP4, HLA-G, SNRPCP5, ENPP7P1, SIGLEC6, FRMD3, EHD3, SNAPC3, ANO3, MTFR1L, ZFP64P1,
RAD1P2, GBP4, UBE2Q2P10, LINGO3, RPLP0P1, MARCHF4, ADCYAP1, BACH1, CD200R1, RGS1, SPTB, ERMP1, AGAP10P, SNURF, MICAL2, PPIL1P1, PLA2G6, VN1R110P, CBL, FCGR2A, OSBP2, PLVAP, IL25, SEC14L1, OR2H5P,
F8A3, S1PR1, LAIR1, EIF4BP6, TMEM229B, RGS16, SLC48A1, COL24A1, ADCY7, PICALM, CSMD2, USP9Y, NAP1L3, ALAS2, PRG2, F5, CCDC136, LPAR5, CFP, SLC34A1, RPL23AP6, PLEKHG3, CNTLN, ACTL8, RFTN1,
HCLS1, PIM1, MLXIP, PLCXD1, TFAP2E, GRIK4, C1orf216, HGF, RRM2P3, GAD1, RELT, TLR8, GOLGA8N, TXNDC2, LIPI, AQP10, DRC12, TRERF1, FLG, SEMA3G, FAM43A, EMID1, WDR1, KARS1P3, RPS6P8,
KALRN, ZNF209P, CTNND2, ZNF560, FYRD1, PML, ADAMTS7P1, EFCAB8, CGAS, PBX2P1, HSPA8P6, KCNA6, MS4A3, EGFL7, SAXO6, FAUP1, LMO2, HNRNPA3P2, OR51E1, VASH1, SLC6A18, CCNL2P1, SNCA, HERC2P11, DBH,
STK32A, EMCN, ZNF444P1, ITGB7, ELMO1, VWA3B, CRIPTO, ZNF439, NINJ2, RPS3AP34, MTCO3P11, IFI44, VIPR1, HSD17B14, PTPN7, NPR3, CARD9, MTCO2P11, AFF2, MYOC, PABPC1P10, HEPH, OR8T1P, HBA2, KLHL6,
BTK, TNR, UCP2, HNRNPCP1, SNX18P13, TBC1D3C, RPL12P9, KCNS1, GVQW1, GCOM1, AVPR2, HNRNPCP7, LEPROT, SPEN, TREML3P, FSHR, ADGRG5, SLC24A3, PDE3A, SUSD3, MRPL51P2, TENT5C, TCP10L, TRIM9, APOC4-APOC2,
CHD5, SMIM1, N4BP2L1, GIMAP2, ZAP70, CHD4, KEL, STAB1, KCNK17, KCNV2, PHC1P1, CICP16, ULK4P1, RNASE6, MFSD6L, TEX9, CACNG8, MRC1, RPS6, SIGLEC7, TLNRD1, SERBP1P1, ATG16L2, ETV3L, AKR1C8,
CD6, CNPPD1, DMRTA2, DCANP1, TRO, PABPC1P2, GOLGA8T, PGAM5P1, ARHGEF1, TPTE2P5, HOXD13, SARDH, ENKUR, SEC31B, ENPP7P5, PTPRVP, FCRL2, LRRC63, GLIPR1L1, CAPN5, ZFPM1, APBA2, MTND4LP14, CSF1, TEKT4,
KRT8P47, HMCN1, PRKG2, ETV7, RPS17P1, SPTLC2, PTGS1, PRKCB, ZFP28, CCER2, ADRA2A, HACD1, MSNP1, UBASH3B, SLA, CDC37, GDPD4, NKAIN2, DNM1P46, HABP2, AKR1C5P, ZNF662, LAT, SLC45A3, DIP2A,
OPRK1, RAB37, TRIM8, B2M, ARRB2, PIK3AP1, PGLYRP3, STAT3, ADCY4, PPBPP2, LTBP1, CPA3, FGR, TRAPPC9, FAM78A, GOLGA8H, GCKR, HLA-B, OR2T33, SASH3, CCDC28B, TBC1D3D, RASSF5, ACKR1, OOSP2,
SLC9C1, SLC25A6P4, CLCN3P1, KCP, HCG4P5, MT1L, RCL1, CHRNE, TECTA, BRWD1, PRKCQ, ENPP7P3, B3GALNT2P1, RPL34P22, GNAI2, ASS1P10, RPL7P56, TTC39B, AXDND1, RPL13AP, EPB41, KRT2, HBQ1, ODAD4, CDCP2,
HMX3, TMEM91, CLCN4, ANGPT1, ANKDD1B, HEYL, ARHGEF6, PYCR2, ATP13A2, SEPHS1P1, FBXO41, OR2H2, CCNB1IP1P1, OR52V1P, MS4A15, SLAIN1, ADAMTS19, POLR2CP1, RAB28P5, FAM24B, ANKLE1, UBE2G2, OIT3, CR2, PTPN6,
ALX4, DYNLT5, NUS1P2, HAUS6P3, CD300A, NTSR2, GAD2, MARCKSL1P1, CD5L, PCNT, HOXB2, IGSF10, SLC22A10, LTA, HERC2P3, ARHGDIB, FER1L6, YBX1P10, EVX2, CYP4F10P, DNAAF3, POU5F1P6, NACAP8, DPRXP2, GSTM5,
C3P1, AGAP2, TMEM63A, PCDH17, PTCHD3P2, RPUSD4, GABRR2, SLAMF9, UTY, CLVS2, LDHBP2, ZBTB48, PATL2, EPB42, OR2W3, TRPV2, MS4A6A, CD8B, ACOT11, ZDHHC15, MINAR1, ZBTB16, CTBP2P6, NRN1, HBE1,
MROH7, RHOXF1P1, TF, MAL, AGPAT4, SLC25A1P3, NLGN3, PABPC1P7, TM6SF1, CYP2D8P, TAC3, SPDYC, ITGAM, OR7M1P, TNRC6C, CDCA4P1, MTND1P11, PAQR9, TGFB1, VANGL2, TNFRSF14, RGS9BP, TRAV8-2, MAP3K7CL, GPAA1P2,
TDRD9, FAM117A, VDAC1P10, SLC18A2, DENND1C, ADAMTS3, TOPORS, ANHX, IGFBP2, NME8, MTATP6P26, TSLP, TBXAS1, GAS2L2, SELP, LRRC32, GOLGA8EP, CUBN, WNT11, SH3BGRL2, INHA, PCDH12, NCR1, GOLGA2P3Y, RPL9P7,
SPX, LTB, ADGRG7, RD3L, CYTH4, RSRP1, MYO15B, MCOLN2, COL6A4P2, HMX2, ZNF589, TFDP2, SCAMP2, APLNR, TUBB4A, GYS2, FCGRT, PF4, MAB21L1, GAL3ST3, SLC9A9, OR2AT1P, CDCA4P3, CASS4, NKG7,
POU2F2, PURG, ATP7B, NHSL2, LYN, KLHDC8B, SHC1, MYH6, COLQ, H3P36, DNAH1, VASP, WDFY4, SSC5D, TP53TG3, CCDC181, TIFAB, TPT1P7, SHC1P1, SUSD1, RCSD1, ARAP3, NLGN1, KLF17P1, CDRT15L2,
YBX1, RSL24D1P11, PPIF, FABP7, CCPG1, PSD4, CD74, USP44, PLB1, FOLR2, GALC, NTN1, EI24P2, NMI, GFOD1, HTR2A, RUNDC3B, DGKH, TMEM169, CORO1A

Gene set: HEL CELL
